# Deafness hypogonadism syndrome

Organism: Homo sapiens
Source: Enrichr library Rare Diseases AutoRIF ARCHS4 Predictions
Set type: genes associated with a disease
Resource: https://amp.pharm.mssm.edu/geneshot/

Genes (200):
ABL1, ACIN1, ACO1, ACTN1, ACTN4, AGRN, ANKRD52, ANO6, AP3D1, APLP2, APP, ARFGAP1, ARHGAP35, ARHGEF11, ARHGEF17, ATN1, ATRN, ATXN2L, BAG6, BCAR1, BCL9L, BLTP2, BOK, BRPF3, CARM1,
CDC42BPB, CEP170B, CHD4, CHPF, CLPTM1, CLUH, CNOT12, COL18A1, CTNNA1, CTNND1, CYFIP1, DAB2IP, DAG1, DDB1, DOCK1, DVL3, DYNC1H1, EIF3A, EIF4G1, EP400, EPB41L2, EPHB4, ERF, FAM168B, FBXL19,
FGFRL1, FKBP10, FLII, FOXP4, FRAS1, FSCN1, FUBP3, FZD7, GANAB, GATAD2A, GCN1, GNA12, GPC4, GPR107, GTF2IP4, GTF3C1, HCFC1, HDLBP, HSPG2, HTT, HYOU1, ILF3, INF2, INPPL1, INTS1,
IPO7, IRS1, ITGB5, KDM5C, KHSRP, KIF13A, KIF1C, KIRREL1, LAMB1, LAMB2, LAMC1, LARP1, LASP1, LGR4, LMNB2, LRP1, LRP5, LRP6, LSS, LTBP3, LZTS2, MAP4, MEGF8, MFGE8, MGAT4B,
MLEC, MOGS, MRC2, MYH10, MYH9, MYO1C, NACC1, NAGLU, NAV2, NCOR2, NDST1, NECTIN2, NFE2L1, NIBAN2, NID1, NOMO1, NOP9, NUCB1, NUMA1, OBSL1, OSBP, PCDH1, PCNX3, PDIA4, PGAP6,
PHRF1, PKD1P1, PLCB3, PLXNA1, PLXNB1, PLXNB2, PODXL, POLR2A, PRAG1, PRKCSH, PRR12, PRRC2A, PRRC2B, PTBP1, PTK7, PTPN23, PTPRF, PTPRS, RAB11FIP5, RAD23B, RHBDF1, RP11-958N24.1, RRBP1, SCAF1, SCRIB,
SEC61A1, SELENON, SEPTIN10, SERPINH1, SFRP1, SH3BP4, SH3PXD2B, SKI, SLC12A4, SLC39A14, SLC39A7, SLC4A2, SMG5, SNX33, SORBS3, SPTBN1, SRCAP, SREBF2, STRN4, SUPT6H, TAOK2, TBC1D16, TBC1D9B, TEAD1, TEAD2,
TFE3, TIMP2, TJP1, TJP2, TM9SF3, TMEM184B, TMEM63B, TNRC18, TNS2, TNS3, TRIM28, TRIM71, TRIO, TRRAP, TSPAN9, TTYH3, UBR4, UPF1, VCL, VCP, WWC2, YAP1, ZC3H7B, ZDHHC5, ZNF865
